malT iModulon
Salmonella enterica Typhimurium LT2, iModulonDB, dataset core

Regulator: malT
Category: Uncharacterized
Overlap with the known regulon: precision 90%, recall 100%
Method: independent component analysis of an RNA expression compendium
Expression variance explained: 0.64%

Member genes:
- malQ (STM3513): 4-alpha-glucanotransferase ( [Carbohydrate transport and metabolism]
- malP (STM3514): maltodextrin phosphorylase [Carbohydrate transport and metabolism]
- malS (STM3664): alpha-amylase [Cell wall/membrane/envelope biogenesis]
- malG (STM4227): maltose transport protein [Intracellular trafficking, secretion, and vesicular transport]
- malF (STM4228): maltose transport protein [Intracellular trafficking, secretion, and vesicular transport]
- malE (STM4229): maltose transport protein [Carbohydrate transport and metabolism]
- malK (STM4230): maltose transport protein [Amino acid transport and metabolism]
- lamB (STM4231): phage lambda receptor protein [Cell wall/membrane/envelope biogenesis]
- malM (STM4232): periplasmic protein of mal regulon [Function unknown]
